Organism: Homo sapiens
Source: miEAA, GO Annotations indirect mature

microRNAs (3):
- hsa-miR-26b-5p
- hsa-miR-320a-3p
- hsa-miR-34a-5p

microRNA set: fumarate hydratase activity (GO:0004333)
